DG(20:2n6/0:0/20:3n6)
Homo sapiens, Harmonizome dataset HMDB Metabolites of Enzymes

Link: http://www.hmdb.ca/metabolites/HMDB56310
Set type: metabolite
Association: protein-metabolite associations by manual literature curation
Measurement: association by literature curation

Genes (108):
AGK AKAP13 ARAF ARHGAP29 ARHGAP45 ARHGEF2 ARHGEF28 AWAT1 AWAT2 BRAF CDC42BPA CDC42BPB CDC42BPG CDIPT CDS1 CDS2 CEL CHPT1 CIT DAGLA DAGLB DEF8 DGAT1 DGAT2 DGAT2L6
DGKA DGKB DGKD DGKE DGKG DGKH DGKI DGKK DGKQ GAL3ST1 GMIP KSR1 KSR2 LIPC LIPE LIPF LIPG LPL MOGAT1 MOGAT2 MOGAT3 MYO9B PCYT1A PGS1 PITPNM1
PLCB1 PLCB2 PLCB3 PLCB4 PLCD1 PLCD3 PLCD4 PLCE1 PLCG1 PLCG2 PLCH1 PLCH2 PLCZ1 PLEKHM1 PLEKHM3 PLPP1 PLPP2 PLPP3 PNLIP PNLIPRP1 PNLIPRP2 PNLIPRP3 PNPLA2 PNPLA3 PNPLA4
PRKCA PRKCB PRKCD PRKCE PRKCG PRKCH PRKCI PRKCQ PRKCZ PRKD1 PRKD2 PRKD3 RAF1 RAPGEF2 RASGRP1 RASGRP2 RASGRP4 RASSF1 ROCK1 ROCK2 SGMS1 SGMS2 SLC27A1 STAC3 TNS2
TRPC3 TRPC6 TRPC7 UNC13A UNC13B UNC13C VAV2 VAV3
